# regulation of trans-synaptic signaling by endocannabinoid, modulating synaptic transmission

Organism: Gallus gallus
Source: Gene Ontology annotations
Aspect: biological process
Evidence codes: IEA electronic annotation

Any process that modulates the frequency, rate or extent of trans-synaptic signaling by endocannabinoid, modulating synaptic transmission.

Genes annotated directly (1):
- CNRIP1 (cannabinoid receptor interacting protein 1): involved in, IEA

Identifier: GO:0150036
Parent terms: is a modulation of chemical synaptic transmission
Regulates: regulates trans-synaptic signaling by endocannabinoid, modulating synaptic transmission
